Gene set: critical
Species: Homo sapiens
Database: Harmonizome dataset GeneRIF Biological Term Annotations
Set type: biological term
Association: gene-biological term associations from literature-supported statements describing functions of genes
Measurement: association by literature curation

Genes (2673):
ASF1A, RXFP4, BTG2, DSG1, FBXW7, SLC39A6, ABCC1, SRPX2, PSG5, ARHGAP35, ELF3, BLOC1S6, CDKN2A, BORA, CPNE3, SEMG1, MIR30A, TBX1, GAA, CACNA1E, SORT1, AMOT, TPM3, ALPI, CDCP1,
CLEC4E, CD55, PIK3CD, SCNN1G, HACE1, EI24, G6PD, ADIPOR1, NOL3, MIR424, SENP1, IL6ST, FNTA, IL22, CEMIP, PBX1, TXNRD2, POLR2A, CD22, ELK1, SSTR5, TRIP6, WNT7B, HSPD1, HOXA5,
DOCK2, NUCLEOLIN, KLF15, CCNE1, PDCD10, ABCG2, FURIN, DERL1, FCGR2A, ABCC2, PLAU, BCL2L11, ICMT, ESRRG, PXN, PPP3R1, MALAT1, CSF2RA, KCNH5, BMAL1, ABI1, MIB2, WNT3A, TPP1, KCNK5,
NR1H2, LY96, PI4KB, TRIM28, SPTBN1, NOTCH2, GP1BA, ADCYAP1, RASGRP2, GAK, ADAM10, ALDH1A1, PSME3, TFRC, CCL26, RUNX1, KLKB1, NEUROD1, KRIT1, CAT, RAC3, RARB, SMARCA4, HGS, FLRT1,
COL6A2, SMAP2, SPTA1, ATF4, APOBEC3G, KCNU1, IFT57, GLI3, HOXA9, LRPAP1, BMPER, TOX4, PRDX5, SSTR2, EGLN1, CLN3, DKC1, NAT2, ADIPOQ, TRIM74, SYK, INS, FCER2, SMTN, ARF1,
MAPK3, ZIC4, E2F2, TRPV1, VASH1, MTA1, ARNT2, STAT4, TMEM209, GPX1, GMNN, LGR4, FBP1, SLX4, TBK1, GFI1B, TNFRSF13B, KLB, ENPP2, CSF1R, SLC29A1, SYNPO, NR1H4, MIR99A, RBFOX2,
CLASP1, APOM, C5, MKNK1, NELFA, CD27, FOXO3, GALNT2, MPRIP, PDE8A, C1QBP, ZDHHC9, NR1D1, RCAN1, SEMA3E, INPP5D, SLC6A4, SLC2A8, TTC28, FOXE1, YAP1, ACTG1, BDKRB2, NTRK1, LRRC45,
CTSL, NACC1, PSMD5, PRELP, ACE, SMPD1, RYR3, MIR145, SIRT2, APOA5, RHO, CDH5, KLF6, SFN, KIF3A, RAB4A, ARHGAP42, VWF, MIR28, GTF2B, XRCC1, ECT2, RET, PTPRN, ALKBH8,
STARD9, SNAI1P1, FXYD6, S1PR2, SLIT2, THBD, JAG2, ATM, HNF1B, STIM1, IL23A, PBK, TLR5, NUMBL, GNAS, SLC47A1, MTHFR, RAE1, PODXL, FCN1, NR0B1, MLH1, MYCN, ARVCF, FOXO4,
ITGB3, KIR3DL1, B3GAT1, LOX, USP28, GATA1, CRY1, GNAQ, CYLD, APEX1, MAP3K8, HDAC5, HPD, C5AR2, DTL, RAD9A, KISS1, RETREG1, TGFB2, CARM1, CES2, PSD, PTPRC, IHH, MYBL2,
PTPN9, TOP1, AJUBA, MEF2C, CDKN2C, LHX4, RAB3D, VANGL2, VHL, TUBG1, BSCL2, HJURP, FRG1, CUL5, GATA3, KLF11, NFAT5, IL2RA, CD36, PERP, HTRA3, XIAP, NCAM1, FST, APOE,
SLC2A11, PRKCE, TP73, PTP4A3, TGFB3, CCL2, ACTA1, TOX, ERO1A, SCN8A, PTF1A, ING4, FUS, BPIFA1, TNFRSF1B, UIMC1, MAZ, NFIC, TBCE, CD46, SCARB1, IFNL3, ZBTB16, TGFBR3, PKM,
ASAH2, HAS2, IFIH1, ANGPT2, MAP2K3, USP14, MARCO, COL7A1, ATG4A, DYRK1A, MSRA, KLRK1, SYVN1, NOS1, CASP8, SRD5A2, F3, HLA-G, AHR, MAP2K1, ALOX12B, MIR24-1, CEBPB, GCG, CD86,
SLC24A2, PIP5K1A, CXXC1, AQP9, NCF2, RALA, DCAF1, SEL1L, CYP3A4, ADAM17, LIF, PAK6, CA9, ITGB6, SOX2, RNLS, DICER1, CLDN7, GPNMB, EPAS1, CASP3, DDIT3, MPZ, HEMGN, MTMR2,
TRIM25, PRKAR2B, VCAN, HMGB2, STAT5B, CGA, CDC37, HIP1, TNPO1, GBF1, CEP70, BRIP1, RAG1, CCAR2, MCL1, STXBP5, CRTC2, GSX1, PRODH, IL10, DDX1, XRCC5, TXN, MCM3AP, ITPRID2,
SPI1, TK1, NFATC4, JAK1, IGHMBP2, PKD1, FBXO6, ATP6V1E1, TRAF6, MUTYH, ZMPSTE24, CALD1, KAT5, DISC1, IDH1, DGKH, EPHB3, CD163, TERF1, SLK, CALCA, TOPBP1, SLCO1B3, FANCD2, PEX3,
TAB1, PDK3, APBA3, SLC1A4, ITGA5, HNF4A, ASIC1, LIMK1, REG4, STING1, GRIN1, NPY, IPO13, EFNB3, CALHM1, MIR26B, ARHGDIB, CPM, SPATA17, KIT, SIM2, POMC, ROR1, CMPK1, FAAP24,
SLC39A1, ERBB3, NCK2, NOS2, DNAH1, RHOC, SLC2A10, ZNF41, IGFBP2, BACE1, FLT1, FEN1, FKBP1B, ALX4, HIF1A, BACH1, HSPB7, PDGFB, KCNN4, DCLRE1C, HDAC4, HBEGF, THEM4, RBFOX1, IL12A,
SELENON, TLR8, DNMT1, IRAK2, RPSA, UHRF2, PANX1, NR3C1, FBXO31, MTF1, GRM2, MNT, CXCR2, TUBB2B, GPN3, TNFRSF9, APC, EEF2K, WNT11, CRIPTO, RDH12, SIK2, CUL7, ERAP1, EBI3,
SLC7A5, MARCKS, PLIN3, WWOX, IGF1R, NANOG, SRY, WNT3, CDC14A, ITGB7, STAT3, GM2AP1, CCNB1, ATAT1, PLCG1, PRL, B4GALNT3, ZIC3, AXL, MC4R, NINL, RIC8B, HCN2, SLC39A4, KNL1,
HINFP, PIWIL1, ERCC2, CD200, HLA-DRB1, RASSF5, DMP1, CYP21A2, KIF9, CCL18, CNR1, MC3R, USP17L9P, CDKN1A, CHTOP, MRTFA, TRPV4, RBPMS, ISM2, IMPACT, BNIP3, COPS6, NSD2, GRPR, SH3GLB1,
TMPRSS4, EIF2AK4, MARK4, IL7R, STRN, GAB2, ZBTB7A, PPM1B, MIR7-1, REST, ATG14, CLCN1, MIR214, FPR1, MAPKAPK2, PIWIL2, TBC1D1, NT5E, CDC25A, CORO1A, TRIM5, BMP3, ROCK2, OLR1, GSTM1,
USP22, GRK4, PCDHG@, CTSD, GABRR1, TBXT, PDGFRB, XPC, FOLH1, GHR, PBX3, PARK7, OXTR, PPARG, APBA2, CTBP1, PLA2G6, DDR2, ABCF1, TRIM73, EP400, PPM1D, TP53I3, UFM1, MTBP,
CCR2, IKZF2, MAFA, SCO1, PDK1, PRSS50, PECAM1, DDX31, NCK1, PXDN, SFTPB, BGN, GLP1R, POU2AF1, GUCY2C, ARHGEF6, RPS3, TGM4, MIR27B, PINX1, CTNND1, HTRA1, PRKG1, GDF11, RGS16,
MPL, CCL5, TTK, EPS15, STIP1, TNF, ESR1, WAS, FABP4, CBS, ZMYND10, MRE11, NKX2-5, SLC10A2, COQ5, EGFR, EIF2AK3, UGT1A9, UNG, EIF4B, MAPK14, DHX9, SPEG, NPSR1, MIR137,
NOX4, KCNH2, PTTG1IP, TXNIP, RNF13, SFTPA2, SLC34A1, SPOP, TNFSF4, LARP6, CYBB, NETO1, PARG, EFNB2, NR3C2, PRKCZ, PTN, PSMB5, RPS27, IL2RG, VAV1, DUOXA2, FRS2, BDKRB1, NEIL2,
GRK5, BNIP3L, IFT54, HCAR1, WT1, TAF3, RPS6KA1, SOCS1, PCBP1, KDM4B, DRD5, LPP, SRA1, TPM1, TRIP10, B3GNT8, DSPP, UBD, STAT5A, F12, EPPIN, REG3A, TARBP2, VEGFD, CCN2,
SP1, CD40, CMIP, CYP1A1, IRF1, COL11A2, HMGA2, MDM2, CNR2, ARHGEF4, EPHB2, ITGA2B, CKAP2, RHAG, PYCARD, TLR1, CITED2, PTOV1, UBE2N, DMC1, UPK3A, RNF112, EPHB4, HSPA9, MELK,
TNFRSF14, IRAK1, PPARD, APLNR, HNRNPC, HSP90AB1, RBPJ, YY2, AGAP2, ZFX, EGR1, MAP3K5, PIDD1, SYBU, NOS3, WNT5B, PTHLH, GP6, EP300, ADRA2A, SMAD7, SDHB, RAD23A, MAVS, GPR107,
HAMP, HOXA11, ANGPT1, CENPE, SUMO2, GTF2IRD2, ATP2A2, CDK1, AR, HBG2, NR4A3, TLR3, DDAH1, CBX4, TIMP1, ADAMTSL1, CFLAR, HLA-A, PLG, ANG, TIAM1, TMED4, NAA10, CEP290, CAP1,
HOPX, FZD1, TRB, SLC22A1, ARL8B, MYB, MAP2K6, PROC, SATB2, TNFRSF10A, APBB1IP, TRAPPC9, SMN2, ARID3A, ETS2, CASP8AP2, EPSTI1, SELENOW, WASF3, CDC73, HNRNPLL, SAMHD1, ENAM, C2CD4A, E2F6,
PDPK1, MIR122, NCOA3, POLA2, ZIC1, YES1, JAG1, HTR4, GSTT1, RIPK2, MED25, PLEKHF2, CD47, RDX, SAFB2, TUBB, FZD4, ERBB2, SLC2A3, CTNNB1, CDC42, CFHR1, NXNL1, IL15, UFD1,
SSB, F11R, ANXA7, TRPS1, PLA2G4D, EZH2, ALOX15B, FTO, FBXO5, ITGAM, DAPK1, BEST1, CRKL, REV3L, RPE65, MIR141, DMAP1, SLC16A1, TFDP1, BECN1, BIRC2, MAGEA2, LMF1, GAPDH, DNAJA3,
DUX4L1, PLSCR3, KIF11, AQP3, KEAP1, FOXN3, SENP2, BAG6, CNTROB, TAB3, DPP6, TMSB10, PIK3CG, MVP, TNFRSF18, ACBD3, FBLN5, GPBAR1, CACNA2D3, KMT5A, NR1H3, FPGT, ARF6, TNFSF11, NRROS,
HSF4, PMEL, TNFRSF10B, MTOR, RNF111, CD81, COMT, CEBPA, HLA-C, UMODL1, TRIM11, NR1I2, RGCC, PCGF2, RHOD, FOXG1, DIABLO, CD38, HSPA1B, PRKCB, EPHA2, CDC25B, F2R, ABL1, FERMT3,
PRKD2, VDR, SLCO4A1, SLC1A5, CYP17A1, CBL, RECK, DNASE1, DNLZ, IKZF1, NDC80, SPRY2, KCNJ2, CSF2RB, APOA1, EIF5A, PPARA, KCNMA1, ITGB2, NRP1, HOXA13, SPATA18, HLA-DQB1, RO60, ATG9A,
BEX1, MBL2, FBN2, IGHE, GTF2H5, MCM7, E2F1, NFX1, TJP1, PDE10A, DPP3, FOXO1, TAC3, SUV39H1, SNRNP48, BSG, GDF6, CREB3, GNA12, CD5, H2AX, SLC5A7, PTPN6, TRPM6, IFNGR1,
NFKB1, CREB1, APLN, MYOG, FHOD1, RAB5A, JAK2, CHRNA7, MIR22, ATF3, TGFB1, ST8SIA4, IDH3B, MIR574, MIR429, LDOC1, CD70, LMO2, CENPS, MMP9, RAPGEF4, SPHK1, RAPGEF3, CLEC7A, VCP,
WDR72, PIN1, PRKDC, PI3, GADD45G, BCL11A, VIM, ERCC4, IFNA2, IL17RD, NOD1, RELA, UBE2A, CDX2, DBNL, PARP1, P2RX7, SAA2, NTHL1, SPDEF, PTGES3, ADAMTS9, MIR143, FOS, HUWE1,
DEPTOR, KCNE1, CAST, FAT1, MMS19, POLR2E, TF, MIR508, IL2, LIPA, SCGB1A1, PTGR1, JAK3, EIF2S1, PNKP, SLC2A4, DMD, TERT, MOG, CES1, IFI16, MIR212, POT1, UGT2B15, MAPT,
DDX5, NHERF1, CACNA1A, IKBKB, USP16, CTLA4, ABCA1, MIR21, MIR223, TMF1, MGLL, SAV1, PTPN13, POU5F1, FOXP1, ARX, BRD2, DYNC2I2, ZFAT, LMX1A, AGTR1, ABCC8, NOTCH3, IL12RB1, PLCG2,
ARHGEF9, TNS4, CDK7, KCNJ11, POLB, GTF2F2, HMGN5, PRR11, RFC1, DRAM1, SETD7, MARCHF5, KAT8, PTGS2, SKP2, CABIN1, TNFAIP8, PMAIP1, CYP2C9, CRYBB2, TLR2, USP1, THPO, THBS1, HMGA1,
FZD5, NTRK2, PTK2B, RHBDF1, KLK3, VCAM1, PPP1CC, KIRREL1, CELF2, TOMM70, OLIG2, INSR, MIR198, GH1, TNFRSF11B, NMRAL1, GJB2, XBP1, CSNK2A1, ABL2, SHC4, KCNIP2, CDK5R1, FGL1, ATXN7,
B4GALT1, CA12, USP49, PLXNB1, TUT4, PPP1R10, RPA1, MAPK8, GALNT6, CASP2, EGR3, ZIC5, IL32, GLRX, CFTR, CXCR4, GPX3, PRKACA, GRN, RUVBL1, CXCR3, GSTM2, CD4, WARS1, IRS1,
CACNA1B, NUP210, MIR34A, HSF1, SRGN, NF1, SDHAF2, GRM3, IGF2R, CPSF4, MLYCD, FUT3, SLC5A5, SERPINF1, DDB2, AKR1B1, KAT7, SCARA3, TRIM21, PIGF, SLC19A2, POLR1H, DLG1, RELN, PRKACB,
SGMS1, GP9, AMPD2, ROBO1, LTBP1, UBB, NLRC5, F9, COL1A2, PDGFA, ARHGEF2, USP2, NEAT1, ZNF267, ID4, KRAS, GOLM1, ACTN4, BHLHE41, IKBKE, CMKLR2, WASF1, CDC34, CGB3, RAD52,
IGF2BP2, MYOCD, ARF4, DRD2, FABP5, MAP3K11, PITX2, MIR221, MIR142, MLLT11, PHLPP2, UCP2, TSC2, EAPP, CDCA8, MX1, PAK4, SNX10, MAP2K5, BCL9, RRM2, RBM38, SLC25A18, NEK2, ISG15,
IL1B, ZNF24, ARHGDIA, PTPN22, SUMO3, RS1, ERO1B, CRYAB, LRP5, CDH13, MIR15B, STAT2, TIPIN, LRRK2, FLT4, TYRO3, MLXIPL, RPTOR, IL1A, KMT2D, ALOX15, SIRPA, FGD1, TRPM2, PTGES,
MECOM, CTC1, DAXX, FOXP3, PDZK1, MAP3K7, TREM1, PABPN1L, CYP1B1, PRKD1, STRA13, IL1RN, TAS1R2, EPOR, SQSTM1, RAP1B, REN, SOD2, VNN1, FGF10, CCR7, PAX5, GBP2, KDM6B, CRYBB1,
TARBP1, CTSG, ARFGEF1, TAL1, NR2C2, PLIN2, LRATD1, PIK3C3, CD209, STK11, PDIA3, SLC26A4, CTNNAL1, TET2, TPCN1, ACTB, HCP5, CD99, EEF1E1, GHRL, MARCKSL1, HSP90B1, POU2F1, TSLP, DCTN1,
MDK, IFNL1, MRTFB, MIR150, CHUK, CYP2A13, TGM3, HNRNPL, GZMH, HYAL1, KAT2B, TSC22D3, CECR2, MAMLD1, TFF3, MTDH, GDAP1, HMGN1, RBP4, AKT2, FGF21, AQP2, GNRH1, FSCN1, TDO2,
TKTL1, BAG3, TLE1, SMARCD1, ELN, IFNG, TRPM7, ENTPD3, MPO, ERG, MMP1, RBM15, KDM6A, LRTOMT, MIR30D, TP53BP1, GPLD1, CDK9, SLC9A3, GZMB, RICTOR, CPAP, BMP4, ANXA1, EEF1A1,
MAS1, CSNK1A1, FKBP1A, SNX11, MIR200A, GALE, FN1, SRSF1, LLGL2, FLNA, SLC9A1, NR5A1, PARP2, SPP1, POU3F1, LIN28B, DEFA5, TICAM1, PSIP1, SOHLH1, YARS1, CCND2, TGFB1I1, GPR4, DCPS,
VDAC1, ATP5MK, TLR7, CDC23, BTN3A1, GREM1, EGF, VAMP1, TIMD4, NFATC1, RPL26, VCL, TLR9, HDAC1, CTBP2, PNPLA3, CD69, CD109, PRKAR1A, KDM2A, CXCL8, SLC19A1, EMD, ELMO1, TRPM1,
CREBBP, TGM2, SCARB2, GIMAP1, CBX5, TOR1A, RHEB, PDCD1, USO1, ZNF217, SIX1, TAP1, CLK2, PRSS23, FREM1, POSTN, REL, MAP3K1, ST8SIA2, BST2, ITGAE, TFAP2A, CRYAA, EIF2S2, RSF1,
PON1, SLC11A2, HSPA5, EHMT2, IL16, DRD1, CD74, ANPEP, KDM5B, FGF8, INHBA, FMNL2, AGO2, EFNA5, MIR204, PRKCI, IL5RA, CHFR, CD247, TAPBP, UBE3A, S100A4, MIR140, TOP2A, CD276,
BRCA2, OGG1, GAS6, ODF2, RNF20, NEIL1, EPO, LGALS9, CRABP2, CEACAM20, ATP8B1, MLF1, SERPINC1, ANK2, TSPY1, UHRF1, PKIB, VIPR1, SMAD3, PITPNM1, RPA2, SEPTIN12, ILK, SYNPO2, HIPK1,
HMOX1, TRPC3, YBX2, F7, ATP2C1, RUNX1T1, NUP214, VTRNA2-1, TAFAZZIN, SOX10, SMARCE1, MYH9, PIM2, CCL1, TNFAIP3, CTSK, KIF1B, UBE2T, APOB, SCN9A, HNRNPD, APOL1, CD3G, PTAFR, CCND1,
S100A7, LIN28A, PDK4, SLCO1B1, TIMP3, MECP2, FAAP100, CFHR3, RXFP3, MITF, FCER1A, CALR, GART, SCD, HIVEP3, TYMP, MIR486-1, GUCA1A, TCF3, CCNC, DOT1L, GAS5, BCL10, SRF, SNX27,
ITGAV, CCDC6, PDCD4, CACNA1H, CSNK2A2, PTPN1, GABRG2, RBP2, ZNF580, KAT2A, MIR211, CTH, TRA, SRSF3, ASAP3, UBC, RAC1, DUSP2, RNF144B, KIR2DL2, ANXA6, ERVW-1, CASZ1, P2RY12, CD151,
IL1R1, SLC10A1, SAT1, ERBB4, NME2, LHX3, CDK11B, SMAD4, WWTR1, PTPRJ, SELL, LIN9, TPH2, SLC7A7, ALK, MYD88, MAF, RECQL4, SLC51A, AGER, ITPR1, PTH1R, CYP2E1, CD200R1, LHCGR,
BARD1, PAWR, NR0B2, KCTD15, GZMA, RSAD2, HAVCR1, PRLR, TGFBR1, GNA11, CYP19A1, SHH, RHOG, LILRB4, JUN, NMT1, FLOT1, CXCR1, CCR4, IDO1, GPER1, LGR5, SLC22A2, IL24, PALLD,
CHST3, SIRT1, CBY1, SAA1, CCL7, ITPR3, NPPB, SLC46A1, MUC15, PRKCQ, API5, FCAR, CXADR, F5, CIP2A, TP63, RELB, NR4A1, EIF2AK2, MGMT, HOXA@, SFTPD, SLC26A3, DEK, HRAS,
MICA, ETS1, MSR1, UBE2E1, ASB2, EFEMP1, SKI, PAX3, ATP2A3, CYP27B1, ESRRA, NOL7, ETF1, PGGT1B, L1CAM, ELANE, F2, CASP6, GDF9, MYO6, ITGA4, BAZ1A, TAAR1, RAB34, FGA,
LPAR1, TGFBR2, GSK3A, PTGDR, DND1, PDGFRA, CCND3, ADRB1, BRD7, ABCB1, WIPF1, ACSL5, GBP1, HSPB1, CRHR1, PHLPP1, ERCC1, RPGR, HBG1, ATF5, RUBCN, MIR29A, TLN1, MAPKAPK5, CETP,
BMP2, IRF5, RXRG, CLDN4, PDX1, ATF7IP, SMG1, SLC39A7, APOBEC3F, F8, LMTK2, F2RL3, SNAI1, CDK4, MMP14, PTPN11, ZDHHC3, RAF1, TNRC6A, ITGA7, AIFM1, MBD5, NUDC, CACNA1C, CDCA5,
NPY1R, TXNRD1, CLDN1, PRKN, CSK, HTR1A, TENT2, PINK1, SLC6A6, SFTPA1, PML, MIR199A1, SMURF2, LNPK, MAD2L1, NOXO1, BIRC3, ACVRL1, SREBF1, WNT1, IER3, SHC3, SNAI2, FMOD, DKK1,
ATAD3A, STC1, PPIA, CRBN, ERBIN, MST1R, CTSB, SRGAP1, CAMP, SEMA3A, CD24, SELPLG, OPRM1, TBXA2R, GRIA1, DDX3X, MIR135A1, RHEBL1, DDB1, TOP2B, NLRP12, MED1, UGT1A1, ACLY, PNPLA2,
FDFT1, GREB1, PXK, PLK4, CHEK1, PRKCA, PRKACG, SST, TNFSF13, PCDHA@, IL21, BCL6, PLD1, MUC1, PDYN, IRF7, THAP7, ZEB1, DNMT3A, FOXA2, CXCL12, AZGP1, SMPD3, FADD, ICAM3,
IL18, IFNAR1, ENAH, PTTG1, BCHE, BIRC5, BCL2L1, DNMT3B, KIF21A, SULF2, EPB41, KCND2, PPP1CA, SIRT3, RIPK1, ID1, MT-TA, RAD50, WASF2, MIR200C, PPP5C, MMP13, ELP1, TGFA, VTCN1,
PRF1, CCDC8, LRP1, AKT1S1, MMP12, RAG2, KDR, CCL14, MUC5AC, RAP1GAP, KCNJ1, COL4A5, AMY1A, NRG1, MEOX1, CHAT, KLF4, TNFRSF4, ATF2, IMMT, IL15RA, DYNLL1, SLC20A2, COPS5, RIT1,
TACSTD2, PRNP, MIR193A, LHX8, PVR, CPSF3, PAX6, KDM1A, WRN, YBX1, CAMK4, WWP1, TRRAP, IFNL2, JUND, CCN3, TYMS, GPRC6A, MIR16-1, KCNN3, SLC25A20, IL31RA, NMT2, PADI4, MYO1C,
CBFA2T3, CSF2, CDKN1B, CD80, FOXM1, S100A9, BDNF, DIO2, SERPINB3, CXCL10, TP53AIP1, ZBTB4, LOXL2, HLA-B, PRMT6, MIR302A, FGG, PLAUR, LTB4R2, COL11A1, RHCE, RRM2B, ABCB6, ADAR, ORAI1,
ESR2, MAGI2, FCGR2B, RANGRF, PAX7, MALT1, PIGP, TNFSF10, ABCB4, ARG2, AREG, CYP4F3, RAD51C, PPP3CA, TYR, CHEK2, MST1, TEFM, HBA2, DIRAS3, FMNL3, KPNA2, FGF1, S100A1, IKBKG,
BCAM, TRPC5, BCL3, TRAF2, HPSE, ELF5, KCNE3, MYH7, PLXND1, LAPTM4B, TRIB3, AKT1, CYP27A1, HIPK2, ATXN1, CLMP, DOK1, USP15, MIF, MORC2, RGS4, BID, GAD1, ACD, TBC1D4,
FOXQ1, RHOH, HDAC6, USP4, YY1, SPN, SCT, PPARGC1A, ARAF, CHRM2, TEN1, FAS, UBP1, KPNB1, PCLAF, TRPC6, STYX, EZR, NEDD9, PPM1A, AHNAK, TEK, RBM3, CD274, LCLAT1,
MIR335, CDK8, IQGAP1, NDFIP1, CXCL16, CCR8, CUL4A, PITPNM3, FBXO28, LASP1, NHEJ1, ERRFI1, ZEB2, KIR2DL1, ADGRE2, SIM1, LYZ, RASGRP1, ARHGAP26, TXK, IL25, CHRNA9, CUL9, APOBEC3H, HSH2D,
OXER1, GIT1, INHA, ATP2B4, DNM1L, LGALS1, CEBPE, ERCC6L, E2F3, VEGFC, RAB18, GCM1, LPXN, CTTN, AMFR, PTEN, PAFAH1B1, TRPC1, MYC, TAP2, CD2AP, PEBP1, CCL3L1, U2AF2, CX3CR1,
SLC34A3, ALOX12, EIF4EBP1, NDRG2, TRPC4, SAFB, CMA1, HIF1AN, CAMK2G, CEACAM1, IRAK1BP1, CCK, MMP2, SPDL1, COPB2, BMP15, FBN3, FYN, PIK3R1, GSK3B, SOS1, SLC16A4, PRIM1, MAPK9, UBE2D1,
LEP, HFE, APOH, PCDHB@, MIR100, GADD45A, CFH, NAMPT, TFAP2C, KLF5, ACTA2, ATP1A1, STUB1, GPR101, NBN, ANXA2, LEF1, GUCY2D, EGLN3, UNC13B, PLEKHM3, FECH, HDAC3, PDCD6IP, MTRFR,
SIAH1, CTCF, CCNL1, EFNA1, PPP2R1A, IL27, TPR, PIK3CA, ARRB2, SMYD4, TNRC6C, OR1D2, CD320, IL6, LIMD1, SLC35A1, HADHA, IRF3, NUMA1, F10, PRKAA2, WNK3, VGF, IFNB1, MIRLET7A1,
RFTN1, LAMTOR5, PRDX4, SPRED2, MIR26A1, ARHGAP5, PALB2, SLC1A2, ICAM1, ITGAL, ITGA9, FGL2, DIAPH1, PRTN3, UBR5, MDC1, PTPA, RIGI, SATB1, MIR383, NOX1, NPM1, BUB1B, IFNA1, SCO2,
FLI1, IGF2BP3, H19, HSPA4, FANCE, SLC22A6, DEFA1, GPR55, MMP7, SDR16C5, ROMO1, CDC14B, NLRP1, MMUT, ELAVL1, RASD1, CSF1, GP1BB, HMGB1, SEMA4A, SH2B1, FGF2, PEPD, CREG1, PREX1,
CAV1, GRIN2B, PLA2G3, DDAH2, HOTAIR, SNX33, KCNE4, CDC20, SLC15A2, RRAS, ST8SIA1, SYNGAP1, IGF2, JUNB, PLCE1, SLC20A1, SLC6A3, CCR5, SSH1, CADM1, LCP2, GPC3, RYR2, GRIN2A, CCN6,
CHMP1A, COL1A1, NFKB2, ATL3, PDK2, PLK1, PPIB, PELI2, PDIA2, DUOX1, PAK5, PRKCG, SRC, IL11, MYO9B, ADM, FOSL2, ITGB1BP1, MFN2, LCN2, MINK1, CLU, APTX, SLC13A1, MDM4,
GC, CDH1, CYBA, ELL3, RNMT, PLP2, LIPE, AKAP5, ETV6, PCSK9, PRC1, CRK, CDKN2B, AICDA, EPM2A, GRB2, BIK, PPP1R12A, CRP, TP53, SKA1, STAT6, FH, SLC31A1, CBFB,
RETN, NFE2L2, GATA6, IGF1, TNFSF13B, AATF, POLG, RB1, MYBPC3, ATP6V1H, COMMD1, HRH2, CHRM3, FLVCR1, UBE2K, NELFCD, KIR2DL3, NEWENTRY, UCHL1, KAT6A, GJB1, TADA3, H3-4, C5AR1, AIRE,
ALOX5, ITGB5, PSEN1, AURKB, TRIM62, GDF2, LEPR, DYNLT1, DNMT3L, NDUFA13, EDN1, HDAC10, GNAT2, RHOB, SRXN1, EIF4E, TCAP, UBE2C, CCN4, MIA, SKA2, EPCAM, SCN5A, MAPK1, PSMC5,
NEK1, BMI1, FOXA1, IL17A, ITGB1, SRCAP, IFNGR2, C3, LPAR2, PPID, CD34, DUSP10, MAP4K1, SMN1, DNER, HAVCR2, HSF2, CAPN2, CHD1, HSP90AA1, VASP, TMPRSS2, CTSZ, SLC12A5, CCR6,
PLAT, RNF8, PABPC1, MAP3K14, CENPC, NCOA4, AVPR1A, IGFBP5, WNT7A, HRK, TIMP2, ZFP57, EMX2, NRP2, SPTAN1, SNX9, TREM2, NGFR, CPB2, NKX2-1, SHC1, PAK1, YWHAZ, PRKAB1, BRCA1,
ACE2, TNFSF9, RWDD3, KCNQ1, TERF2, HOMER1, PAF1, ZYX, ZC3H12A, SDC4, SUV39H2, MOV10, NRBP1, GNLY, AGT, WDR5, NOTCH1, DHDH, PTPRT, HSD11B2, PYY, IRGM, NSMF, SELP, BMX,
CALM3, SNCA, BLVRA, ACTN1, GAB1, ADM2, HNF1A, RFK, PTPRG, MIR34C, IL33, CASR, ADAMTS13, SETD1A, ACIN1, PDE1A, GPR34, DLX3, VAV2, NSG1, S100P, NCR3, IGFBP7, ARHGEF7, ARHGEF12,
TMED10, GALR2, P4HA2, RUNX2, CERS2, STAT1, ZBTB33, CDK5, ID3, VANGL1, GATA4, PRDX3, XPO1, NCEH1, MYOC, ZIC2, ACTN3, CDT1, MIR422A, VENTX, F2RL1, CRNN, H2BC3, NCOA2, TWIST1,
NME1, COP1, PTGIR, LPAR3, BRPF1, BUB1, SPTBN2, SHARPIN, SALL4, LATS1, RAB11A, TP53BP2, TOR1AIP1, GLI2, RPS6KA3, MAD2L1BP, HTT, ADAM9, ADAM12, CCNT1, TET1, UPF1, DLG4, NBR1, UGT2B17,
ZFP36, SLC3A2, MIR107, DDIT4, PTPRA, PHB2, XRCC2, NR1I3, RIC8A, SCN4A, LRWD1, HMOX2, ATRIP, COL3A1, OPRK1, SOCS3, DIO3, MAPK7, CMTM8, AQP1, CCNB2, SGK1, USF1, MAD2L2, ZNF350,
RARG, IL1RAP, HSD11B1, SDC1, NASP, ST3GAL5, NOG, CDKN2D, PSENEN, CD44, LGALS3BP, HBA1, CCN5, ICOSLG, OGT, USP7, SMO, RASSF1, SOX17, NF2, MMP3, PITX1, BRWD1, GFPT1, PTK2,
MIR155, LY9, TLR4, THRB, ZBTB17, AXIN1, IL13, NREP, CUL3, SIGLEC1, H2BC21, CENPW, TBX21, PCDH17, GLRA1, MRC1, MIR205, ATP2A1, H3C14, ACKR3, MED13, VEGFA, CENPF, HTR3A, FLT3,
CDKN1C, RAPGEF6, NEK7, CALM1, ABCG1, XRCC6, BAX, LRP2, PAX4, DHFR, POLA1, AURKA, SLC51B, MET, KCNA3, RALB, BMP7, MIR17, AGA, CFL1, CARD11, IGFBP3, NCF1, POLDIP3, IDO2,
SLC28A2, BCR, GRK2, FER, MN1, SMAD1, CCL20, FGFR1, OVOL2, B2M, CDH2, MICALL1, MIR10B, GGPS1, FOXP2, FGF9, NOD2, CAPN1, SLC6A2, TRIM22, FBXW8, INPPL1, TANK, PLN, ATF6,
CASP9, MC1R, GGT1, CCL11, PLEKHM1, BAZ1B, CD40LG, PKN2, GSTP1, MSH5, RIN1, PICALM, VAMP2, GJA1, CCNA2, HSPA8, HCK, FBXO4, TNFRSF1A, SNX5, PARN, HVCN1, RNASE1, IL5, APP,
GNE, KLF2, NCOA1, PHOX2B, ID2, PLD6, STAP2, LDLR, FBL, AVEN, NLRP3, TARDBP, ING1, RNF4, PROM1, BCL2, SF3B1, CORO1C, ARRB1, SUB1, KMT2B, RARA, BRAF, NR5A2, CD3D,
KLRD1, DOK2, CYP1A2, LCK, IRF8, DGCR8, SMAD2, CTNNBL1, ANP32B, OPTN, UBE2V1, CHD7, HTR2C, PCNA, ESM1, INCENP, MIR17HG, IL7, LTF, TDRD7, RIF1, DUSP1, CD14, LGALS3, TLR6,
MTMR6, NPC1, BBC3, PHB1, BAD, DEFB126, NAT1, FGFR3, LMNA, CLPTM1L, SELE, CDK6, ASAH1, DUSP5, HSD17B10, SERPINE1, SLC22A3, USP6NL, TNPO3, CDK2, RB1CC1, FHOD3, CLIP1, PRKCD, CX3CL1,
PLA2G1B, PEX19, ADORA1, PTX3, TPMT, RAD51, MIR425, RHOA, NEDD1, B4GALT5, TPT1, RAB39B, LRP6, PROS1, PI4K2B, HGF, OCLN, SYMPK, CCL13, CEP55, RPL11, HS6ST1, LRP10, HDAC2, FGFR2,
BMPR2, SPRY4, FOXC2, MIR146A, TICAM2, TAB2, GNAI1, KCNK2, AKIP1, PIM1, IL33R, CASP7, SCN1A, MYLK, MED12, ABCA3, HEPACAM, ENG, OSCP1, POLH, CLSPN, TNFRSF11A, KCNE2, SLC38A1, NFKBIL1,
RAP1A, ITGA2, PARVB, HOXA1, GSN, BMP6, FUT6, ADCYAP1R1, SCRIB, MIB1, SLC2A1, APPL1, ADAM22, STAR, BCCIP, BTK, ATR, FBXO32, TRAF3IP2, EOMES, CD28, CCN1, ST14, FXN, RSPO1,
ZFAND2A, NFKBIA, PAK2, NOLC1, SOD1, KMT2A, WNT5A, LIG1, PARP3, NUP88, NCR1, NEDD4, WNT16, VKORC1L1, KLF8, BAK1, GDF15, SOX9, NRAS, NFATC2, CALCR, RANBP2, EPS8
